Transcription factor: RORC (RAR related orphan receptor C)
Species: Homo sapiens
Database: ChEA3 tissue library, upper GI
Content: genes co-expressed with the factor in samples of this tissue

Co-expressed genes (300):
RP1-138B7.4 RPSAP27 RPL7P58 IFITM9P CTC-512J14.1 KRT8P33 PSMC1P3 RP11-348H3.5 HMGB1P10 METTL24 NAP1L4P3 DDX12P EEF1DP3 H2AC20 POC5 HLA-K H4C11 RPS26P31 ELOCP19 HMGB1P45 DPY19L2P4 RP11-182N22.7 CTIF TGIF2-RAB5IF RPL35P4
MED24 FANCC RPS7P8 RP11-396M11.1 RP11-147L13.7 MRAP2 NDC80 TBX6 MAGEE1 RPL5P22 GALNT4 TRAIP RPS4XP19 FBXO43 LSM11 RP11-22B23.1 SLC23A3 SAPCD1 VPS26B PKD2 AC243687.1 RPL3P6 TMED7 ZNF646 KLHL2
CKAP2L TGOLN2 NIPBL CRACD GUSB QRICH1 AKAP17A CTC-232P5.4 IL21R CTC-398G3.2 CLCN6 CRLF1 MRPL35 GATA5 ORMDL3 UBASH3B CSRNP2 NEK4 RFC3 CLEC2L SPECC1L LIN37 RP11-10D7.5 OIP5 PDIA4
CBLIF DNAJC27 VPS13C GPR20 PASK RPS23P9 LYZ STAG1 DMC1 MTND2P18 MTND4P20 MTND2P22 EXOC5 CAPN8 ZSCAN5A HNRNPA1P67 LSM3P5 FAM107B PROX2 CCKAR DPP4 HLA-DQB2 RP11-350E12.5 CLDN18 CTAGE15
AC005534.6 POPDC2 EBLN2 BTNL8 USP9X RP11-170M17.2 FNDC3B CGNL1 SIRT4 TRIM45 PPP1R3B MAP3K4 CD302 ARHGAP18 MAPKAPK5 CLCN2 MUC5AC ATP4B ATP4A KDM4D RPL7P12 LINGO1 SSBP1 UBA7 MECOM
OGA ENO3 AC006386.1 AC012005.1 ACY3 RPLP1P13 RPLP2P1 PHF3 MYRF DLG1 HTR1B PNRC1 FRG1CP PDZD9 CTAGE4 UMPS GOLT1B UNK LYST RGPD6 ACER2 RPL35P1 DOCK1 FBXW4 DNAL4
UPF3AP2 LSM14A SLC4A4 ZNF668 ADH1C AC083873.4 RPS15AP17 PHTF2 ESRRG GPR180 PLVAP H2AC13 BCLAF1 LRP11 SPOCK3 PRPS1 VAV1 RPL30P14 SMARCA2 HLA-J CLEC18B EIF4B HNRNPA1 SP3 DDX39A
RPL3P9 KIAA1143 CTSE DND1 LIPF GORAB RALGAPA2 SMCHD1 RP11-452G18.2 RP11-111F16.2 BARD1 PIK3C2G HSP90AA4P SLC60A1 MUC6 IL33 PPP2R1B FYRD1 TPCN2 RP11-40A7.2 FREM1 PRIMPOL LETMD1 DDX17 RNF39
TRAK1 ZNF185 ADCK1 ARHGEF28 ATXN1 RAP2C GPR174 UGDH RP11-312J18.5 TMEM163 RBMXL1 OXTR GALNT6 PROM1 SSXP10 VCL RABL2A STK32B RP11-726G1.1 VSIG2 TBC1D9B RP4-758J24.4 ATAD2 RBFOX1 BICRAL
TMEM127 MATR3 CHRM2 RP11-481E4.1 HMGCS2 ERGIC1 SLITRK1 RP4-593M8.1 FUT9 HABP2 SIK2 LZIC CPD TMPRSS2 ZNF670 SRRM2 PAN2 HP1BP3 TRIM2 SEL1L3 NBN PTK7 MTND4P19 TAS2R6P CENPM
TAF8 ARHGAP19-SLIT1 GSTK1 SULT1C2 SLC44A2 SH3BGRL2 SUPT5H ENSA HROB BX842568.2 EDRF1 TRIM50 KIF18A ADGRA2 TMEM14EP DUSP15 CHD3 H2BC12 PSCA AP004289.2 RP11-48O20.5 GRK2 AC003989.4 QSOX1 SNX8
ARHGEF9 TAS2R20 LENG8 USP25 RP11-459D22.1 BPTF SPTBN1 GPR52 RP11-182I10.2 GLUL VPS36 MIB1 PLCG2 UNC5CL UPF3AP3 STRADA CAPZA3 RPL17P17 COPA PSD3 SPDYE11 FAM149A CAPN13 AC124914.3 INF2
